Organism: Homo sapiens
Source: miEAA, NPInter mature

microRNAs (1):
- hsa-miR-708-3p

microRNA set: C14orf93
